vamorolone
Homo sapiens, Probes & Drugs

Targets (6):
- KCNH2 (potassium voltage-gated channel subfamily H member 2): biochemical pActivity 4.7
- NFKB1 (nuclear factor kappa B subunit 1): biochemical pActivity 7.18
- NFKB2 (nuclear factor kappa B subunit 2): biochemical pActivity 7.18
- NR3C1 (nuclear receptor subfamily 3 group C member 1): binding agent, agonist; drug target
- NR3C2 (nuclear receptor subfamily 3 group C member 2): antagonist; drug target
- RELA (RELA proto-oncogene, NF-kB subunit): biochemical pActivity 7.18
